methylarsonite methyltransferase activity (GO:0030792)
Mus musculus, miEAA, GO Annotations indirect mature

microRNAs (14):
mmu-miR-3097-3p mmu-miR-1960 mmu-miR-148b-3p mmu-miR-1896 mmu-miR-1950 mmu-miR-717 mmu-miR-3473c mmu-miR-679-5p mmu-miR-362-3p mmu-miR-148a-3p mmu-miR-3087-3p mmu-miR-3470b mmu-miR-152-3p mmu-miR-329-3p
